RUNX3 (RUNX family transcription factor 3)
Homo sapiens, TransmiR v3, ChIP-seq

Level 1: binding at a predicted promoter (387):
hsa-let-7a-1, hsa-let-7c, hsa-let-7d, hsa-let-7f-1, hsa-mir-10392, hsa-mir-10393, hsa-mir-10394, hsa-mir-10395, hsa-mir-10396a, hsa-mir-10396b, hsa-mir-10397, hsa-mir-103a-1, hsa-mir-11399, hsa-mir-1181, hsa-mir-1183, hsa-mir-1204, hsa-mir-1205, hsa-mir-1206, hsa-mir-1207, hsa-mir-12114, hsa-mir-12119, hsa-mir-12122, hsa-mir-12124, hsa-mir-12126, hsa-mir-12128,
hsa-mir-12130, hsa-mir-12136, hsa-mir-1225, hsa-mir-122b, hsa-mir-1234, hsa-mir-124-3, hsa-mir-125b-2, hsa-mir-1260b, hsa-mir-1271, hsa-mir-1284, hsa-mir-1293, hsa-mir-1301, hsa-mir-1302-10, hsa-mir-1302-2, hsa-mir-1302-3, hsa-mir-1302-5, hsa-mir-1302-8, hsa-mir-139, hsa-mir-141, hsa-mir-142, hsa-mir-146b, hsa-mir-151a, hsa-mir-1537, hsa-mir-15a, hsa-mir-16-1,
hsa-mir-17, hsa-mir-181a-2, hsa-mir-181b-2, hsa-mir-181c, hsa-mir-181d, hsa-mir-1843, hsa-mir-18a, hsa-mir-192, hsa-mir-194-2, hsa-mir-196a-1, hsa-mir-197, hsa-mir-19a, hsa-mir-19b-1, hsa-mir-200c, hsa-mir-20a, hsa-mir-22, hsa-mir-2276, hsa-mir-2355, hsa-mir-23a, hsa-mir-23b, hsa-mir-24-1, hsa-mir-24-2, hsa-mir-27a, hsa-mir-27b, hsa-mir-2861,
hsa-mir-296, hsa-mir-298, hsa-mir-29b-2, hsa-mir-29c, hsa-mir-3124, hsa-mir-3134, hsa-mir-3136, hsa-mir-3137, hsa-mir-3143, hsa-mir-3150b, hsa-mir-3155a, hsa-mir-3159, hsa-mir-3176, hsa-mir-3180-1, hsa-mir-3180-2, hsa-mir-3180-3, hsa-mir-3180-4, hsa-mir-3180-5, hsa-mir-3183, hsa-mir-3188, hsa-mir-3190, hsa-mir-3191, hsa-mir-3193, hsa-mir-3198-1, hsa-mir-3199-1,
hsa-mir-3200, hsa-mir-320a, hsa-mir-320e, hsa-mir-330, hsa-mir-3529, hsa-mir-3605, hsa-mir-3609, hsa-mir-3613, hsa-mir-3648-2, hsa-mir-3657, hsa-mir-3660, hsa-mir-3665, hsa-mir-3675, hsa-mir-3679, hsa-mir-3681, hsa-mir-3684, hsa-mir-3714, hsa-mir-378a, hsa-mir-3908, hsa-mir-3912, hsa-mir-3913-1, hsa-mir-3913-2, hsa-mir-3921, hsa-mir-3925, hsa-mir-3927,
hsa-mir-3928, hsa-mir-3940, hsa-mir-3941, hsa-mir-3943, hsa-mir-3945, hsa-mir-3960, hsa-mir-3975, hsa-mir-422a, hsa-mir-423, hsa-mir-4256, hsa-mir-4260, hsa-mir-4265, hsa-mir-4269, hsa-mir-4278, hsa-mir-4280, hsa-mir-4285, hsa-mir-4293, hsa-mir-4310, hsa-mir-4317, hsa-mir-4319, hsa-mir-4322, hsa-mir-4323, hsa-mir-4324, hsa-mir-4420, hsa-mir-4422,
hsa-mir-4425, hsa-mir-4433a, hsa-mir-4437, hsa-mir-4439, hsa-mir-4442, hsa-mir-4444-1, hsa-mir-4446, hsa-mir-4471, hsa-mir-4473, hsa-mir-4474, hsa-mir-4477a, hsa-mir-4477b, hsa-mir-4478, hsa-mir-4481, hsa-mir-4487, hsa-mir-4488, hsa-mir-4489, hsa-mir-4492, hsa-mir-4493, hsa-mir-4496, hsa-mir-4499, hsa-mir-4502, hsa-mir-4505, hsa-mir-4507, hsa-mir-4513,
hsa-mir-4514, hsa-mir-4515, hsa-mir-4520-2, hsa-mir-4521, hsa-mir-4522, hsa-mir-4526, hsa-mir-4530, hsa-mir-4531, hsa-mir-4537, hsa-mir-4538, hsa-mir-4539, hsa-mir-4632, hsa-mir-4633, hsa-mir-4638, hsa-mir-4640, hsa-mir-4641, hsa-mir-4645, hsa-mir-4654, hsa-mir-4655, hsa-mir-4659b, hsa-mir-4660, hsa-mir-4666a, hsa-mir-4669, hsa-mir-4672, hsa-mir-4674,
hsa-mir-4678, hsa-mir-4680, hsa-mir-4687, hsa-mir-4693, hsa-mir-4703, hsa-mir-4708, hsa-mir-4710, hsa-mir-4712, hsa-mir-4726, hsa-mir-4728, hsa-mir-4730, hsa-mir-4733, hsa-mir-4734, hsa-mir-4736, hsa-mir-4741, hsa-mir-4746, hsa-mir-4749, hsa-mir-4750, hsa-mir-4751, hsa-mir-4753, hsa-mir-4754, hsa-mir-4756, hsa-mir-4761, hsa-mir-4764, hsa-mir-4766,
hsa-mir-4772, hsa-mir-4779, hsa-mir-4784, hsa-mir-4793, hsa-mir-4794, hsa-mir-4795, hsa-mir-4796, hsa-mir-4799, hsa-mir-4801, hsa-mir-4802, hsa-mir-4803, hsa-mir-483, hsa-mir-484, hsa-mir-492, hsa-mir-4999, hsa-mir-499a, hsa-mir-5004, hsa-mir-5087, hsa-mir-5088, hsa-mir-5093, hsa-mir-5188, hsa-mir-5190, hsa-mir-5194, hsa-mir-5195, hsa-mir-5196,
hsa-mir-548aa-2, hsa-mir-548au, hsa-mir-548aw, hsa-mir-548d-2, hsa-mir-548e, hsa-mir-548f-3, hsa-mir-548h-2, hsa-mir-548j, hsa-mir-548o, hsa-mir-548s, hsa-mir-548t, hsa-mir-548z, hsa-mir-550a-1, hsa-mir-550b-1, hsa-mir-551a, hsa-mir-556, hsa-mir-5571, hsa-mir-5584, hsa-mir-5587, hsa-mir-563, hsa-mir-564, hsa-mir-568, hsa-mir-5680, hsa-mir-5684, hsa-mir-5690,
hsa-mir-5692c-2, hsa-mir-5693, hsa-mir-5696, hsa-mir-5698, hsa-mir-5700, hsa-mir-5703, hsa-mir-5708, hsa-mir-575, hsa-mir-5787, hsa-mir-582, hsa-mir-583, hsa-mir-591, hsa-mir-597, hsa-mir-603, hsa-mir-6068, hsa-mir-6070, hsa-mir-6073, hsa-mir-6077, hsa-mir-6081, hsa-mir-6090, hsa-mir-6129, hsa-mir-6132, hsa-mir-615, hsa-mir-616, hsa-mir-619,
hsa-mir-624, hsa-mir-625, hsa-mir-626, hsa-mir-639, hsa-mir-640, hsa-mir-641, hsa-mir-642a, hsa-mir-648, hsa-mir-649, hsa-mir-6505, hsa-mir-6508, hsa-mir-6511a-2, hsa-mir-6513, hsa-mir-6529, hsa-mir-658, hsa-mir-661, hsa-mir-6721, hsa-mir-6722, hsa-mir-6724-2, hsa-mir-6724-4, hsa-mir-6730, hsa-mir-6731, hsa-mir-6736, hsa-mir-6753, hsa-mir-6756,
hsa-mir-6760, hsa-mir-6762, hsa-mir-6763, hsa-mir-6764, hsa-mir-6769b, hsa-mir-6770-2, hsa-mir-6773, hsa-mir-6774, hsa-mir-6779, hsa-mir-6784, hsa-mir-6785, hsa-mir-6796, hsa-mir-6797, hsa-mir-6810, hsa-mir-6822, hsa-mir-6828, hsa-mir-6829, hsa-mir-6830, hsa-mir-6834, hsa-mir-6843, hsa-mir-6853, hsa-mir-6859-2, hsa-mir-6860, hsa-mir-6861, hsa-mir-6863,
hsa-mir-6871, hsa-mir-6872, hsa-mir-6873, hsa-mir-6880, hsa-mir-6883, hsa-mir-6891, hsa-mir-7-1, hsa-mir-7-3, hsa-mir-7106, hsa-mir-7114, hsa-mir-7152, hsa-mir-7159, hsa-mir-759, hsa-mir-760, hsa-mir-7845, hsa-mir-7846, hsa-mir-7850, hsa-mir-7856, hsa-mir-7973-2, hsa-mir-8055, hsa-mir-8063, hsa-mir-8072, hsa-mir-8075, hsa-mir-8076, hsa-mir-8079,
hsa-mir-874, hsa-mir-887, hsa-mir-921, hsa-mir-92a-1, hsa-mir-941-1, hsa-mir-941-2, hsa-mir-941-3, hsa-mir-941-4, hsa-mir-941-5, hsa-mir-942, hsa-mir-944, hsa-mir-99a

Level 2: binding at a promoter supported by high-throughput data (339):
hsa-let-7g, hsa-let-7i, hsa-mir-106b, hsa-mir-107, hsa-mir-1178, hsa-mir-1180, hsa-mir-1200, hsa-mir-1226, hsa-mir-1233-1, hsa-mir-1233-2, hsa-mir-1236, hsa-mir-1243, hsa-mir-1248, hsa-mir-1254-1, hsa-mir-1255b-2, hsa-mir-1273c, hsa-mir-1273d, hsa-mir-1278, hsa-mir-128-1, hsa-mir-1281, hsa-mir-1285-1, hsa-mir-1288, hsa-mir-1291, hsa-mir-1292, hsa-mir-1296,
hsa-mir-1302-11, hsa-mir-1302-4, hsa-mir-1304, hsa-mir-1306, hsa-mir-1307, hsa-mir-1322, hsa-mir-1343, hsa-mir-140, hsa-mir-146a, hsa-mir-147b, hsa-mir-148b, hsa-mir-1539, hsa-mir-155, hsa-mir-1825, hsa-mir-185, hsa-mir-186, hsa-mir-1909, hsa-mir-191, hsa-mir-1914, hsa-mir-1976, hsa-mir-21, hsa-mir-2110, hsa-mir-2277, hsa-mir-2278, hsa-mir-2467,
hsa-mir-25, hsa-mir-26b, hsa-mir-2909, hsa-mir-301a, hsa-mir-3064, hsa-mir-30b, hsa-mir-30c-1, hsa-mir-30d, hsa-mir-30e, hsa-mir-3115, hsa-mir-3121, hsa-mir-3122, hsa-mir-3128, hsa-mir-3130-2, hsa-mir-3138, hsa-mir-3140, hsa-mir-3142, hsa-mir-3146, hsa-mir-3150a, hsa-mir-3153, hsa-mir-3157, hsa-mir-3160-1, hsa-mir-3162, hsa-mir-3163, hsa-mir-3165,
hsa-mir-3173, hsa-mir-3175, hsa-mir-3177, hsa-mir-3181, hsa-mir-3192, hsa-mir-3198-2, hsa-mir-3199-2, hsa-mir-32, hsa-mir-320b-2, hsa-mir-324, hsa-mir-33a, hsa-mir-342, hsa-mir-34a, hsa-mir-3607, hsa-mir-3610, hsa-mir-3611, hsa-mir-3614, hsa-mir-3618, hsa-mir-3651, hsa-mir-3652, hsa-mir-3654, hsa-mir-3655, hsa-mir-3656, hsa-mir-3662, hsa-mir-3677,
hsa-mir-3691, hsa-mir-378d-2, hsa-mir-378e, hsa-mir-3909, hsa-mir-3910-2, hsa-mir-3917, hsa-mir-3922, hsa-mir-3939, hsa-mir-3942, hsa-mir-425, hsa-mir-4263, hsa-mir-4295, hsa-mir-4308, hsa-mir-4315-1, hsa-mir-4315-2, hsa-mir-4423, hsa-mir-4424, hsa-mir-4434, hsa-mir-4435-1, hsa-mir-4435-2, hsa-mir-4438, hsa-mir-4440, hsa-mir-4441, hsa-mir-4448, hsa-mir-4451,
hsa-mir-4452, hsa-mir-4453, hsa-mir-4457, hsa-mir-4459, hsa-mir-4467, hsa-mir-4480, hsa-mir-4482, hsa-mir-4485, hsa-mir-4504, hsa-mir-4506, hsa-mir-4511, hsa-mir-4512, hsa-mir-4517, hsa-mir-4518, hsa-mir-4523, hsa-mir-4533, hsa-mir-454, hsa-mir-4639, hsa-mir-4642, hsa-mir-4644, hsa-mir-4646, hsa-mir-4651, hsa-mir-4657, hsa-mir-4658, hsa-mir-4663,
hsa-mir-4668, hsa-mir-4673, hsa-mir-4677, hsa-mir-4706, hsa-mir-4707, hsa-mir-4709, hsa-mir-4720, hsa-mir-4721, hsa-mir-4723, hsa-mir-4727, hsa-mir-4738, hsa-mir-4744, hsa-mir-4745, hsa-mir-4748, hsa-mir-4755, hsa-mir-4765, hsa-mir-4771-2, hsa-mir-4774, hsa-mir-4777, hsa-mir-4781, hsa-mir-4782, hsa-mir-4786, hsa-mir-4804, hsa-mir-491, hsa-mir-5000,
hsa-mir-5001, hsa-mir-5006, hsa-mir-5009, hsa-mir-5010, hsa-mir-5047, hsa-mir-5089, hsa-mir-5090, hsa-mir-5091, hsa-mir-5094, hsa-mir-5192, hsa-mir-544b, hsa-mir-548ag-2, hsa-mir-548ar, hsa-mir-548as, hsa-mir-548at, hsa-mir-548bb, hsa-mir-548d-1, hsa-mir-548l, hsa-mir-548u, hsa-mir-548v, hsa-mir-550a-2, hsa-mir-553, hsa-mir-554, hsa-mir-555, hsa-mir-558,
hsa-mir-5582, hsa-mir-5585, hsa-mir-5588, hsa-mir-562, hsa-mir-569, hsa-mir-5695, hsa-mir-5697, hsa-mir-5706, hsa-mir-571, hsa-mir-576, hsa-mir-579, hsa-mir-580, hsa-mir-581, hsa-mir-586, hsa-mir-588, hsa-mir-600, hsa-mir-6079, hsa-mir-612, hsa-mir-6125, hsa-mir-613, hsa-mir-6133, hsa-mir-621, hsa-mir-628, hsa-mir-629, hsa-mir-630,
hsa-mir-632, hsa-mir-636, hsa-mir-638, hsa-mir-644a, hsa-mir-646, hsa-mir-647, hsa-mir-6501, hsa-mir-6511a-1, hsa-mir-6511b-1, hsa-mir-6511b-2, hsa-mir-6512, hsa-mir-6514, hsa-mir-6515, hsa-mir-6516, hsa-mir-659, hsa-mir-664a, hsa-mir-671, hsa-mir-6719, hsa-mir-6726, hsa-mir-6728, hsa-mir-6733, hsa-mir-6735, hsa-mir-6739, hsa-mir-6741, hsa-mir-6742,
hsa-mir-6743, hsa-mir-6747, hsa-mir-6748, hsa-mir-6751, hsa-mir-6755, hsa-mir-6758, hsa-mir-6759, hsa-mir-6766, hsa-mir-6769a, hsa-mir-6770-1, hsa-mir-6770-3, hsa-mir-6771, hsa-mir-6776, hsa-mir-6780b, hsa-mir-6781, hsa-mir-6783, hsa-mir-6790, hsa-mir-6793, hsa-mir-6798, hsa-mir-6799, hsa-mir-6800, hsa-mir-6801, hsa-mir-6802, hsa-mir-6803, hsa-mir-6804,
hsa-mir-6806, hsa-mir-6807, hsa-mir-6812, hsa-mir-6816, hsa-mir-6817, hsa-mir-6818, hsa-mir-6825, hsa-mir-6826, hsa-mir-6831, hsa-mir-6832, hsa-mir-6833, hsa-mir-6835, hsa-mir-6836, hsa-mir-6837, hsa-mir-6840, hsa-mir-6842, hsa-mir-6844, hsa-mir-6847, hsa-mir-6848, hsa-mir-6849, hsa-mir-6850, hsa-mir-6851, hsa-mir-6854, hsa-mir-6855, hsa-mir-6859-1,
hsa-mir-6859-3, hsa-mir-6862-1, hsa-mir-6862-2, hsa-mir-6864, hsa-mir-6865, hsa-mir-6866, hsa-mir-6874, hsa-mir-6877, hsa-mir-6878, hsa-mir-6879, hsa-mir-6881, hsa-mir-6884, hsa-mir-6885, hsa-mir-6889, hsa-mir-7107, hsa-mir-7109, hsa-mir-7110, hsa-mir-7111, hsa-mir-7161, hsa-mir-761, hsa-mir-762, hsa-mir-765, hsa-mir-769, hsa-mir-7703, hsa-mir-7705,
hsa-mir-7706, hsa-mir-7847, hsa-mir-7976, hsa-mir-8077, hsa-mir-8082, hsa-mir-8086, hsa-mir-877, hsa-mir-922, hsa-mir-92b, hsa-mir-93, hsa-mir-937, hsa-mir-939, hsa-mir-940, hsa-mir-943
